regulation of protein localization to nucleus
Saccharomyces cerevisiae S288C, Gene Ontology annotations

Any process that modulates the frequency, rate or extent of protein localization to nucleus.

Identifier: GO:1900180
Synonyms: regulation of protein localisation to nucleus; regulation of protein localization in cell nucleus; regulation of protein localization in nucleus
Parent terms: is a regulation of protein localization
Regulates: regulates protein localization to nucleus
Child terms with annotated genes: regulation of protein import into nucleus (5); negative regulation of protein localization to nucleus (8); positive regulation of protein localization to nucleus (10); regulation of protein localization to nucleolus (8)
Aspect: biological process
Evidence codes: IDA direct assay; IEA electronic annotation; IMP mutant phenotype

Genes annotated directly (4):
- CDC65 (tRNA-Gln): involved in, IMP PMID:25527290
- SAK1 (serine/threonine protein kinase SAK1): involved in, IMP (part of cellular response to glucose starvation; has input GAL83) PMID:15340085; IEA
- TOS3 (serine/threonine protein kinase TOS3): involved in, IMP (part of cellular response to glucose starvation; has input GAL83) PMID:15340085; IEA
- YPI1 (type 1 protein phosphatase-activating protein YPI1): involved in, IMP PMID:17142459; IDA PMID:18172024

Further genes annotated to more specific terms (18):
BNS1, CDC15, CDC48, CDC5, CDC55, CET1, CLA4, ESP1, NET1, NPL4, POR1, SCS2, SKY1, SLT2, SPO12, SPS1, TEM1, UFD1
